Organism: Mus musculus
Source: Mouse Genome Informatics, Mammalian Phenotype annotations of single-gene genotypes

Genes whose perturbation gives this phenotype (2):
- Lta (lymphotoxin A): Lta<tm1Dch>/Lta<tm1Dch> PMID:15632007
- Cebpb (CCAAT/enhancer binding protein beta): Cebpb<tm1Vpo>/Cebpb<tm1Vpo> PMID:7744000

Further genes annotated to more specific terms (88):
Sash3, Lyn, Icos, fm, Spib, Gcsam, Aqp3, Ltb, Nod2, Tlr7, Bcl6, Nfkb1, Nfkbia, Igkc, Tnip1, Cd79b, Pten, Trp53, Irak3, Igh, Pou2af1, Cxcl13, Pik3cd, Sppl2a, Rorc,
Lgals9, Wipf1, Ccl21a, Cacnb4, Tnfrsf13b, Ctnnb1, Nlrp6, Il7r, Id2, Nfkb2, Mir155, Il2rg, Cxcr5, Birc3, Itgb7, Map3k14, Fgl2, Cbfb, Foxp3, Tnfrsf11a, Ltbr, Nkx2-3, Aicda, Ccr6, Runx1,
Ca6, Dock2, Sharpin, Madcam1, Ikzf1, Ccr7, Fas, Cd207, Agr2, Gfra1, Cyld, Socs1, Pycard, Tcra, Tox, Ptpn6, Prkcd, Prkcz, m1Nish, Foxn1, Tnfsf11, Jak3, Ptpn22, Relb, Prkdc,
Tcirg1, Tnf, Rigi, Stk4, Ighm, Rag2, Itga4, Polm, Bcl3, Il7, Tgfb1, Tnfrsf1a, Rgs1

Phenotype: abnormal mucosa-associated lymphoid tissue morphology
any structural anomaly of the regional immune system associated with the mucosa
Identifier: MP:0002377
Parent terms: is a abnormal immune system organ morphology
Child terms with annotated genes: abnormal gut-associated lymphoid tissue morphology (89); abnormal oropharyngeal lymphoid tissue morphology (1)
